Organism: Homo sapiens
Source: miEAA, miRTarBase mature

microRNAs (64):
hsa-miR-106a-5p, hsa-miR-106b-5p, hsa-miR-1251-3p, hsa-miR-1271-3p, hsa-miR-129-5p, hsa-miR-1304-3p, hsa-miR-150-5p, hsa-miR-17-5p, hsa-miR-186-3p, hsa-miR-2054, hsa-miR-20a-5p, hsa-miR-20b-5p, hsa-miR-214-5p, hsa-miR-302a-3p, hsa-miR-302b-3p, hsa-miR-302c-3p, hsa-miR-302d-3p, hsa-miR-302e, hsa-miR-3622b-5p, hsa-miR-3672, hsa-miR-372-3p, hsa-miR-373-3p, hsa-miR-450b-3p, hsa-miR-4524a-3p, hsa-miR-4639-3p,
hsa-miR-4645-5p, hsa-miR-4673, hsa-miR-4713-3p, hsa-miR-4715-3p, hsa-miR-4727-5p, hsa-miR-4731-5p, hsa-miR-4757-5p, hsa-miR-4769-3p, hsa-miR-4797-5p, hsa-miR-5007-5p, hsa-miR-500b-3p, hsa-miR-512-3p, hsa-miR-513a-5p, hsa-miR-519d-3p, hsa-miR-520a-3p, hsa-miR-520b-3p, hsa-miR-520c-3p, hsa-miR-520d-3p, hsa-miR-520e-3p, hsa-miR-520g-3p, hsa-miR-520h, hsa-miR-526b-3p, hsa-miR-550a-3-5p, hsa-miR-550a-5p, hsa-miR-5589-5p,
hsa-miR-619-5p, hsa-miR-638, hsa-miR-6506-5p, hsa-miR-6514-3p, hsa-miR-6744-3p, hsa-miR-6778-3p, hsa-miR-6794-3p, hsa-miR-6811-3p, hsa-miR-6817-5p, hsa-miR-6864-3p, hsa-miR-6878-3p, hsa-miR-769-3p, hsa-miR-8055, hsa-miR-93-5p

microRNA set: ISCA2
